Organism: Rattus norvegicus
Source: Gene Ontology annotations
Aspect: biological process
Evidence codes: ISO sequence orthology

Genes annotated directly (1):
- Myo1g (myosin IG): acts upstream of or within, ISO

GO term: T cell meandering migration
The random-like motility observed for T cells in lymph nodes which enhances surveillance of antigens presented by major histocompatibility complex (MHC) molecules on antigen presenting cells (APCs).
Identifier: GO:0120117
Synonyms: T cell meandering search
Parent terms: is a T cell migration
